quaternary ammonium group transmembrane transporter activity (GO:0015651)
Homo sapiens, miEAA, GO Annotations indirect mature

microRNAs (39):
- hsa-miR-124-3p
- hsa-miR-1272
- hsa-miR-130b-5p
- hsa-miR-1322
- hsa-miR-147a
- hsa-miR-148b-3p
- hsa-miR-23a-5p
- hsa-miR-23b-5p
- hsa-miR-329-3p
- hsa-miR-335-5p
- hsa-miR-362-3p
- hsa-miR-3940-5p
- hsa-miR-3941
- hsa-miR-4275
- hsa-miR-4291
- hsa-miR-4330
- hsa-miR-4494
- hsa-miR-4507
- hsa-miR-452-3p
- hsa-miR-4639-3p
- hsa-miR-466
- hsa-miR-4672
- hsa-miR-4687-5p
- hsa-miR-4753-3p
- hsa-miR-4789-3p
- hsa-miR-499b-5p
- hsa-miR-515-5p
- hsa-miR-519d-5p
- hsa-miR-519e-5p
- hsa-miR-545-3p
- hsa-miR-5695
- hsa-miR-603
- hsa-miR-6755-3p
- hsa-miR-6768-5p
- hsa-miR-6839-3p
- hsa-miR-6856-3p
- hsa-miR-6879-3p
- hsa-miR-8485
- hsa-miR-9-5p
